Set: RAD21 SK-N-SH hg19 (part 1 of 2)
Species: Homo sapiens
Database: Enrichr library ENCODE TF ChIP-seq 2015
Set type: target genes near binding peaks of a transcription factor in ChIP experiments
Resource: http://genome.ucsc.edu/ENCODE/downloads.html

Genes (3228):
A2ML1, AAA1, AAAS, AADAT, AAGAB, AAK1, AAMDC, ABCA15P, ABCA17P, ABCA2, ABCA3, ABCB7, ABCC5, ABCE1, ABCF3, ABHD12, ABHD18, ABHD3, ABHD5, ABHD6, ABLIM3, ABR, ABT1, ABTB2, ABTB3,
ACAD11, ACADVL, ACBD4, ACBD5, ACER2, ACHE, ACKR3, ACOT13, ACP2, ACSF3, ACSL3, ACTL10, ACTN1, ACTR1A, ACTR6, ADAM10, ADAM12, ADAM17, ADAM19, ADAM22, ADAM23, ADAM32, ADAMTS1, ADAMTS14, ADAMTS17,
ADAMTS19, ADAMTS6, ADAMTS9-AS2, ADAMTSL5, ADAP1, ADAT2, ADCK5, ADCY4, ADD2, ADGRA2, ADGRB2, ADGRB3, ADGRF3, ADGRG6, ADM, ADNP, ADORA2B, ADPGK, ADPRS, ADRA1B, ADRA1D, ADRA2A, ADRA2B, ADRA2C, ADRM1,
ADSS2, AEBP2, AFDN-DT, AFF1, AFMID, AFTPH, AGAP2-AS1, AGFG1, AGO1, AGPAT4, AHCY, AHCYL1, AHDC1, AHSA1, AIPL1, AJUBA, AK5, AKIRIN2, AKR1B15, ALAD, ALCAM, ALDH1A2, ALDH3B1, ALDH7A1, ALG10,
ALG10B, ALG13, ALG14, ALG1L1P, ALG3, ALG5, ALKBH2, ALOXE3, ALPL, AMIGO3, AMN1, AMZ1, AMZ2P1, ANAPC7, ANKFY1, ANKH, ANKLE1, ANKRD10, ANKRD17, ANKRD18A, ANKRD18DP, ANKRD2, ANKRD20A11P, ANKRD20A2P, ANKRD20A3P,
ANKRD20A4P, ANKRD20A5P, ANKRD31, ANKRD36, ANKRD36B, ANKRD39, ANKRD44, ANKRD46, ANKRD52, ANKRD53, ANKRD6, ANO3, ANO6, ANP32B, ANTXR1, ANXA2P2, ANXA2R, AOC2, AOPEP, AP1G2, AP2A2, AP3B1, AP3M2, AP4B1, AP4E1,
APBA1, APBB1, APBB2, API5, APMAP, APOA5, APOB, APOBEC3C, APP, AQP7, AQR, ARF5, ARF6, ARFGAP2, ARFRP1, ARG2, ARHGAP20, ARHGAP22, ARHGAP26, ARHGAP27, ARHGAP29, ARHGAP5-AS1, ARHGEF12, ARHGEF16, ARHGEF17,
ARHGEF39, ARID1A, ARID5B, ARK2N, ARL15, ARL2, ARL2-SNX15, ARL4A, ARL8B, ARMC12, ARMC5, ARMCX6, ARPC3, ARPP19, ARRB2, ARRDC3, ARV1, ASAH1, ASAP1, ASAP2, ASB6, ASF1A, ASF1B, ASL, ASNSD1,
ASTL, ASTN2, ATAD2B, ATF1, ATG16L1, ATG2A, ATL1, ATL3, ATM, ATMIN, ATN1, ATOSB, ATP10D, ATP11C, ATP1B3, ATP2B4, ATP5F1D, ATP5MC2, ATP5ME, ATP5MJ, ATP6AP1, ATP6V0CP3, ATP6V0D1, ATP6V0E1, ATP6V0E2,
ATP6V1A, ATP6V1D, ATP6V1G2, ATP7A, ATP8B3, ATR, ATXN1, ATXN7L1, ATXN7L3B, AUP1, AXIN1, AXIN2, AZGP1P1, B3GAT1, B3GAT2, B3GLCT, B4GALNT1, B4GALT4, BABAM2, BACE1, BACH2, BAHD1, BAIAP2, BAIAP2L1, BAK1,
BAMBI, BARX2, BASP1, BASP1-AS1, BATF2, BAX, BAZ2A, BAZ2B, BBS1, BBS10, BBS12, BBS5, BCAM, BCAP29, BCAR1, BCAR3, BCAS4, BCL11B, BCL2L1, BCL2L11, BCL6B, BCO2, BCR, BCRP2, BDH2,
BDKRB2, BDNF-AS, BECN1, BEND3, BEND5, BEND6, BEST4, BET1, BGN, BHLHE40, BHLHE41, BICDL3P, BIN1, BIRC2, BLVRB, BMP1, BMP2K, BMPER, BMPR1B, BNIP1, BOD1L1, BOLA3, BOLA3-DT, BOLL, BORCS5,
BRD4, BRF2, BRPF3, BRS3, BTBD17, BTBD18, BTG1, BTG2, BZW1, C10orf71, C11orf24, C11orf65, C11orf86, C11orf96, C12orf42, C12orf57, C15orf40, C16orf86, C16orf95, C19orf12, C1D, C1orf115, C1orf21, C1orf220, C1orf52,
C1orf74, C1QBP, C1QL3, C1QL4, C1QTNF6, C1R, C1RL, C1RL-AS1, C1S, C20orf203, C2CD3, C3orf18, C3orf36, C3orf49, C3orf62, C3orf80, C6orf147, C6orf89, C7, C8orf76, CA11, CA2, CACHD1, CACNA1C, CACNA2D1,
CACNB2, CACYBP, CADM1, CALB1, CALB2, CALCB, CALCRL, CALHM5, CALM1, CALR3, CAMK2B, CAMK2D, CAMK4, CAPN1, CARD9, CARM1, CARMIL1, CARMIL2, CASC15, CASKIN1, CASKIN2, CASP3, CASP7, CASP8, CASTOR1,
CASTOR3P, CASZ1, CATIP, CATSPER4, CATSPERD, CATSPERG, CATSPERT, CATSPERZ, CBL, CBLB, CBLN2, CBX4, CCBE1, CCDC110, CCDC124, CCDC14, CCDC142, CCDC144BP, CCDC144CP, CCDC148, CCDC149, CCDC150, CCDC175, CCDC178, CCDC34,
CCDC42, CCDC59, CCDC6, CCDC63, CCDC7, CCDC80, CCDC83, CCDC85A, CCDC88A, CCDC88C, CCDC90B, CCDC9B, CCN3, CCND1, CCNF, CCNI2, CCNJL, CCPG1, CCSER1, CD164, CD274, CD300LG, CD38, CD6, CD80,
CD82, CD8A, CDC20B, CDC25B, CDC26, CDC37, CDC37L1, CDC42BPG, CDC42EP2, CDC42SE1, CDC42SE2, CDC73, CDCA7, CDH23, CDH24, CDK14, CDK17, CDK2AP1, CDK3, CDK5, CDK5RAP1, CDK5RAP3, CDK8, CDK9, CDKL4,
CDKN1C, CDKN2B-AS1, CDON, CDPF1, CDRT15P3, CDS2, CEACAM1, CEBPA, CEBPB, CEBPD, CEBPE, CELF1, CELF3, CELF5, CEMIP, CEMIP2, CENPB, CENPL, CENPS, CENPS-CORT, CEP104, CEP120, CEP135, CEP43, CEP70,
CEP85, CERS1, CETN4P, CFAP126, CFAP210, CFAP276, CFAP299, CFAP410, CFAP52, CFAP68, CFAP69, CFLAR-AS1, CHCHD10, CHCT1, CHD1L, CHD2, CHD9, CHIC2, CHLSN, CHRNA7, CHRNE, CHST11, CHST7, CHST8, CIAO1,
CIAO3, CIART, CIB1, CIB2, CILK1, CIMIP5, CISD3, CISH, CITED2, CIZ1, CKAP2, CLASP2, CLCF1, CLDN1, CLDN12, CLDN2, CLGN, CLIC4, CLIP2, CLSTN2, CLTB, CLU, CLUL1, CMKLR1, CMPK2,
CNEP1R1, CNIH1, CNKSR3, CNN3, CNNM1, CNNM2, CNNM4, CNOT2, CNPY1, CNR1, CNTN4, CNTNAP5, COA1, COBLL1, COCH, COG1, COIL, COL14A1, COL1A1, COL1A2, COL22A1, COL23A1, COL26A1, COL27A1, COL4A1,
COL4A2, COL6A1, COL6A2, COL8A2, COLCA1, COMMD2, COMMD4, COMTD1, COPS4, COPS7B, COPZ1, COQ10A, CORIN, CORO1C, CORO2B, COX10, COX16, COX7A2L, COX7B, COXFA4L2, CPEB3, CPEB4, CPED1, CPNE4, CPNE8,
CPS1-IT1, CPSF1, CRABP2, CRACR2A, CRBN, CREB1, CREB3L2, CREB3L4, CREB5, CREBBP, CREBL2, CREG2, CRELD1, CREM, CRH, CRIP1, CRISPLD1, CRLF3, CRTC1, CRY1, CRYBB2P1, CRYZ, CSDE1, CSF1, CSHL1,
CSK, CSMD3, CSNK1A1, CSNK1G1, CSPP1, CSRNP3, CST9, CSTF2T, CSTPP1, CT62, CTBP2, CTCF, CTH, CTHRC1, CTNNA2, CTNND1, CTR9, CTSA, CTSC, CTSO, CTSV, CTXN1, CUEDC1, CUL3, CX3CL1,
CXCL8, CXCR4, CXorf58, CYB561D1, CYB5B, CYBC1, CYC1, CYP1B1, CYP46A1, CYREN, CYTH3, D2HGDH, DAAM2, DACT1, DACT3, DANCR, DAPK1, DAPK2, DARS2, DCAF5, DCC, DCLK2, DCTN1, DCTN6, DCTPP1,
DDAH2, DDIT4, DDX11L10, DDX11L2, DDX18, DDX20, DDX23, DDX47, DDX59, DDX6, DECR1, DECR2, DEF6, DEF8, DEFB121, DEGS1, DENND1C, DENND4B, DENND6A, DENND6B, DEPTOR, DET1, DFFB, DGKA, DGKH,
DHRS13, DHRS4, DHRS4-AS1, DHRS4L1, DHRS7, DHTKD1, DHX35, DHX8, DIAPH1, DIO3, DIP2B, DIPK1A, DIRAS2, DIRAS3, DIRC3, DKK1, DKK2, DLG1, DLG4, DLGAP1-AS1, DLK2, DLL3, DLX2, DMAC2, DMAP1,
DMD, DMTN, DMXL2, DNAAF2, DNAH7, DNAJB2, DNAJC11, DNAJC12, DNAJC6, DNER, DNLZ, DNM1, DNM2, DNMBP, DNMT3A, DNMT3B, DNPH1, DOC2B, DOC2GP, DOP1A, DPH1, DPH7, DPP8, DPP9, DPY19L1,
DPY19L4, DPY30, DPYD, DPYSL3, DPYSL5, DRAP1, DRC12, DRC2, DRC8, DRD1, DRD3, DRG2, DSEL, DSTYK, DTD1, DTD2, DTL, DTWD1, DTWD2, DTX4, DUSP1, DUSP11, DUSP13B, DUSP16, DUSP23,
DUSP5, DUSP7, DVL1, DYNC2H1, DYNLL1, DYRK2, DYRK3, EAF1, EARS2, ECE2, ECHDC2, ECI1, EDAR, EDN1, EEF2, EEF2K, EEPD1, EFHD1, EFNA5, EFNB1, EFNB2, EGFEM1P, EGFR, EGR1, EHD2,
EHD3, EI24, EID2, EID2B, EIF2B3, EIF2B4, EIF2D, EIF3F, EIF3G, EIF4A3, EIF5B, ELAPOR1, ELAPOR2, ELAVL3, ELAVL4, ELF3, ELF5, ELK4, ELL, ELMO1, ELN, ELOVL2, ELOVL6, EMILIN1, EML5,
EMP1, ENC1, ENDOG, ENOSF1, ENOX1, ENTPD3-AS1, EOGT, EP400, EPAS1, EPB41L4A, EPB41L4A-DT, EPB41L4B, EPC1, EPDR1, EPHA10, EPHA4, EPHA6, EPHB1, EPHB3, EPHB6, EPHX1, EPO, EPPIN, EPPIN-WFDC6, EPRS1,
EPS8, ERBIN, ERCC4, ERCC5, ERCC6L2, ERI1, ERLIN2, ERMN, ERMP1, ERP29, ESAM, ESPL1, ESRRA, ESS2, ESYT2, ETAA1, ETS2, ETV1, EXD3, EXOG, EXOSC3, EXT1, EXT2, EYA1, F13B,
F2R, F5, FABP5P3, FADS1, FAM110B, FAM124A, FAM131C, FAM133B, FAM162A, FAM167A, FAM171A1, FAM171A2, FAM181B, FAM184A, FAM194C, FAM201A, FAM216A, FAM220A, FAM221A, FAM225A, FAM225B, FAM227B, FAM241B, FAM3C, FAM43A,
FAM50B, FAM53B, FAM66B, FAM66C, FAM66D, FAM76A, FAM86C2P, FAM86DP, FAM89B, FANCC, FANCD2, FANCI, FANCL, FAP, FARP1, FASTKD5, FAT4, FBF1, FBLN1, FBXL19-AS1, FBXL8, FBXO16, FBXO31, FBXO34, FBXO4,
FBXO42, FBXO43, FBXO6, FBXO7, FBXW5, FBXW8, FCHO2, FCHSD2, FCSK, FDPS, FDXACB1, FEM1A, FFAR1, FGD4, FGD6, FGF1, FGF14, FGF14-IT1, FGF18, FGF19, FGF7, FGF8, FGFBP2, FGFBP3, FGFR2,
FHOD3, FIBP, FIGLA, FIGN, FIP1L1, FITM2, FLJ32224, FLJ33534, FLJ40852, FLNB, FLRT3, FLT3LG, FLVCR2, FMNL2, FMNL3, FMO4, FNBP1L, FNDC1, FNDC3B, FNDC5, FNTB, FOSL2, FOXA2, FOXA3, FOXD2,
FOXK1, FOXN2, FOXN3, FOXO1, FOXS1, FRA10AC1, FRAS1, FREM2, FRMD3, FRMD6-AS1, FRS2, FRS3, FRY, FRYL, FSCN1, FSD1L, FSTL4, FUCA1, FUCA2, FUNDC1, FXN, FXR1, FXR2, FXYD3, FXYD7,
FYN, FZD5, FZD8, G6PC3, GAB1, GABRA5, GAD1, GADD45A, GADD45B, GADD45G, GALM, GALNS, GALNT11, GALNT12, GALNT13, GALNT14, GALNT15, GALNT16, GALNT2, GALNT4, GAMT, GAREM1, GAS1, GASK1B, GATA3,
GATA4, GATA6, GATAD1, GCG, GDF1, GDF15, GDF5, GDPD1, GDPD2, GDPD3, GDPGP1, GEM, GEMIN4, GFI1B, GFM1, GGNBP1, GGT7, GGTA1P, GH1, GHR, GHRLOS, GINM1, GINS1, GINS3, GINS4,
GIPC3, GJA1, GJC1, GJC3, GLCE, GLI1, GLIPR1L1, GLIPR1L2, GLIS3, GLOD5, GLRA1, GLRA2, GLTP, GLTPD2, GMFB, GMIP, GMPS, GNA13, GNA14, GNAI1, GNAS, GNAT1, GNB1L, GNG5, GNPDA2,
GOLPH3, GOLT1A, GORAB, GPCPD1, GPER1, GPKOW, GPN3, GPR108, GPR142, GPR156, GPR160, GPR35, GPR37, GPR37L1, GPR39, GPRASP2, GPRC5B, GPRIN1, GPSM2, GPX1, GPX8, GRAMD1C, GRB2, GRIA4, GRIK4,
GRIN2A, GRIN2C, GRIN3A, GRIN3B, GRK2, GRM1, GRM8, GRN, GRPR, GSAP, GSC, GSE1, GSR, GSS, GSTA4, GSTCD, GSTP1, GTF2E2, GTF2F2, GTF2H2C, GTF2H2C_2, GTF2I, GTF3C3, GTPBP10, GTSE1,
GTSE1-DT, GUCY1A2, GUCY1B1, GUCY2EP, GULP1, GUSBP1, GUSBP2, GUSBP4, GUSBP5, GXYLT1, GYG1, H1-4, H19, H2AZ1, H2AZ2, H3-3A, H3P6, H4C4, H6PD, HAND2, HAO2, HAPLN3, HAS2, HAS3, HAUS7,
HAX1, HBQ1, HCG11, HCG25, HCN1, HCN3, HCRTR1, HDAC10, HEATR5A, HEBP2, HECTD2, HECTD3, HERC5, HERC6, HES1, HES3, HEXA, HEXA-AS1, HEXIM2, HEY1, HGF, HIC1, HINT1, HINT3, HLF,
HMGB3P1, HMOX1, HNF1A-AS1, HNRNPK, HNRNPLL, HNRNPU, HNRNPUL1, HOATZ, HOMER3, HOOK2, HOXA5, HOXB5, HOXC10, HOXD10, HPCAL1, HPD, HRH1, HROB, HS1BP3, HS3ST2, HS3ST3A1, HS3ST3B1, HSBP1L1, HSD17B11, HSD17B14,
HSD17B6, HSD3B7, HSPA2, HSPA4L, HTR1E, HTR2B, HTRA2, HUNK, HYDIN, IARS1, ICA1L, ICAM1, IDE, IDH1, IDO1, IDUA, IER2, IFI35, IFT22, IFT38, IFT46, IFT56, IFT70A, IFT81, IGBP1,
IGF1, IGFBP4, IGFBP5, IGFBP6, IGHMBP2, IGSF11, IGSF9, IGSF9B, IKZF2, IKZF3, IL12A, IL12B, IL17RD, IL19, IL1RAPL1, IL1RAPL2, IL20, IL27RA, IL6R, ILK, IMMP2L, IMP3, INHBE, INIP, INKA1,
INKA2, INO80C, INO80D, INPP1, INPP4A, INPP5K, INSL6, INSR, INSRR, INSYN2B, INTS1, INTS12, INTS14, INTS7, INTS9, IPO4, IPO9, IQGAP1, IQGAP2, IRAG1-AS1, IRAK2, IRAK4, IRF9, IRGM, IRGQ,
IRS1, IRX6, ISCU, ISG20, ISLR2, ISOC1, ITFG2, ITGA1, ITGA10, ITGA2, ITGA4, ITGA6, ITGA9, ITGAV, ITGB1, ITGB5, ITPK1, ITPR1, ITPR2, ITPRID2, IZUMO4, JADE1, JADE2, JADE3, JAG1,
JAGN1, JAK2, JAKMIP2, JUN, JUNB, JUND, KANSL3, KAT2B, KAT5, KAT6A, KATNBL1, KAZALD1, KBTBD13, KBTBD4, KBTBD6, KCNA2, KCNC1, KCND2, KCNE1, KCNF1, KCNG1, KCNG3, KCNH1, KCNH4, KCNH8,
KCNJ11, KCNJ2, KCNJ2-AS1, KCNJ6, KCNJ8, KCNK13, KCNT1, KCNT2, KCTD10, KCTD12, KCTD15, KCTD18, KCTD19, KCTD6, KDELR1, KDM3B, KDM7A, KHDRBS3, KHK, KIAA0232, KIAA1143, KIAA1191, KIAA1328, KIAA1549, KIAA1549L,
KIAA1671, KIF15, KIF16B, KIF21A, KIF26A, KIF26B, KIF9-AS1, KIFAP3, KIFBP, KIFC2, KIFC3, KIRREL1, KIRREL3-AS3, KISS1R, KITLG, KIZ, KLC2, KLF12, KLF6, KLHDC8B, KLHDC9, KLHL13, KLHL22, KLHL26, KLHL3,
KLLN, KMO, KPNA3, KPTN, KRABD3, KRT8P41, KRTAP5-5, KY, LACTB2, LAMC3, LAMP1, LAPTM4A, LARS2, LATS2, LBH, LETM2, LGI4, LGR4, LGR6, LHFPL6, LHFPL7, LIMD1, LIMK2, LIMS1, LIN7C,
LINC00207, LINC00226, LINC00229, LINC00240, LINC00254, LINC00466, LINC00475, LINC00486, LINC00518, LINC00574, LINC00612, LINC01587, LINC01600, LINC01621, LINC02716, LINC02870, LINC02875, LINC02913, LINGO1, LIX1, LKAAEAR1, LMBR1L, LMCD1, LMNA, LMNTD1,
LMO1, LMTK2, LOC100125556, LOC100126784, LOC100128076, LOC100128164, LOC100128191, LOC100129196, LOC100129427, LOC100129726, LOC100130855, LOC100130890, LOC100130950, LOC100130987, LOC100131060, LOC100131096, LOC100131138, LOC100131208, LOC100131234, LOC100131366, LOC100131551, LOC100132273, LOC100132707, LOC100133286, LOC100133991,
LOC100134229, LOC100190940, LOC100270804, LOC100287042, LOC100287216, LOC100287559, LOC100288181, LOC100288428, LOC100288911, LOC100289019, LOC100293516, LOC100306951, LOC100379224, LOC100499227, LOC100505478, LOC100505549, LOC100505576, LOC100505622, LOC100505658, LOC100505676, LOC100505681, LOC100505702, LOC100505826, LOC100506068, LOC100506190,
LOC100506343, LOC100506385, LOC100506409, LOC100506451, LOC100506474, LOC100506649, LOC100506810, LOC100506866, LOC100507043, LOC100507050, LOC100507140, LOC100507156, LOC100507194, LOC100507217, LOC100507240, LOC100507246, LOC100507250, LOC100507266, LOC100507373, LOC100507421, LOC100507501, LOC100507582, LOC100628307, LOC100652739, LOC100652770,
LOC113230, LOC144481, LOC144571, LOC145783, LOC152225, LOC153469, LOC154761, LOC255167, LOC256880, LOC283089, LOC283104, LOC283194, LOC283299, LOC283481, LOC283731, LOC284009, LOC284294, LOC284632, LOC284950, LOC285375, LOC285548, LOC285626, LOC285847, LOC285954, LOC286002,
LOC286186, LOC286467, LOC338588, LOC339593, LOC340544, LOC344967, LOC375295, LOC388630, LOC388796, LOC389247, LOC389634, LOC389705, LOC391322, LOC400027, LOC400236, LOC400604, LOC400680, LOC401397, LOC401588, LOC439949, LOC439994, LOC440028, LOC440117, LOC440335, LOC440356,
LOC442421, LOC63930, LOC643339, LOC643542, LOC643650, LOC644246, LOC644838, LOC645431, LOC646938, LOC648691, LOC653486, LOC727710, LOC728066, LOC728084, LOC728190, LOC728723, LOC728724, LOC728730, LOC729020, LOC729177, LOC730091, LOC730101, LOC730102, LOC730668, LOC731223,
LOH12CR2, LOXHD1, LPAR1, LPCAT3, LPCAT4, LPGAT1, LPIN1, LPIN3, LRCH1, LRFN2, LRIG2, LRP1, LRP10, LRP11, LRP4, LRP6, LRRC10B, LRRC17, LRRC3, LRRC36, LRRC37A3, LRRC4, LRRC49, LRRC4C, LRRC59,
LRRC71, LRRC8C, LRRC8C-DT, LRRK1, LRRN3, LRRTM3, LRRTM4, LSM11, LSM4, LSMEM1, LTBP1, LUC7L2, LURAP1L, LUZP2, LYN, LYPD6, LYRM9, LYSMD3, LYST, LZIC, MAB21L1, MAB21L2, MACROH2A2, MAF, MAFA
